Organism: Gallus gallus
Source: Gene Ontology annotations
Aspect: molecular function
Evidence codes: IBA biological aspect of ancestor; IEA electronic annotation

Genes annotated directly (2):
- SLC26A2 (solute carrier family 26 member 2): enables, IBA; IEA
- SLC26A8 (solute carrier family 26 member 8): enables, IBA; IEA

Genes annotated directly: enables, IBA (9):
LOC100859549 SLC26A5 SLC26A9 SLC26A4 SLC26A1 SLC26A11 SLC26A3 SLC26A6 SLC25A10

Further genes annotated to more specific terms (1):
- SLC13A1 (solute carrier family 13 member 1)

GO term: sulfate transmembrane transporter activity
Enables the transfer of sulfate ions, SO4(2-), from one side of a membrane to the other.
Identifier: GO:0015116
Synonyms: sulphate transporter activity
Parent terms: is a sulfur compound transmembrane transporter activity
Child terms with annotated genes: secondary active sulfate transmembrane transporter activity (5)
